Organism: Homo sapiens
Source: Enrichr library BioPlex 2017
Set type: proteins that physically interact with the named protein or belong to its complex
Resource: http://bioplex.hms.harvard.edu/

Genes (39):
AP1M1 AP3M1 ARL17A ATP6V0A1 CDC27 CPNE7 DDX49 DENND6A DIRAS3 DNAJB2 FAM91A1 FBL HSDL1 KIAA0753 LETM1 LGR4 LTN1 NEK9 PALS1 PIK3CA PIK3CB PIK3R1 PIK3R2 ST7 TRAPPC2
TUBB3 UBB USP12 USP15 USP22 USP4 USP46 VPS13A VPS13C WDR11 WDR20 WDR48 XPR1 ZMYM4

Gene list: RNF19B
